retinitis pigmentosa 41
Rattus norvegicus, Alliance of Genome Resources disease annotations

A retinitis pigmentosa that has material basis in mutation in the PROM1 gene on chromosome 4p15.

Identifier: DOID:0110376
Synonyms: Retinal Degeneration, Autosomal Recessive, Prominin-Related; RP41
Parent terms: is a autosomal recessive disease; is a retinitis pigmentosa
Evidence codes: IEA electronic annotation

Associated genes (1):
- Prom1 (prominin 1): implicated via orthology, IEA based on PROM1 (Hsa), Prom1 (Mmu)
